Gene set: NR2F2 (part 1 of 4)
Species: Homo sapiens
Database: Harmonizome dataset ENCODE Transcription Factor Targets
Description: nuclear receptor subfamily 2, group F, member 2. This gene encodes a member of the steroid thyroid hormone superfamily of nuclear receptors. The encoded protein is a ligand inducible transcription factor that is involved in the regulation of many different genes. Alternate splicing results in multiple transcript variants. [provided by RefSeq, Mar 2010] (NCBI Entrez Gene Database, 7026)
Link: http://www.ncbi.nlm.nih.gov/gene/7026
Set type: transcription factor
Association: target gene-transcription factor associations by binding of transcription factor near transcription start site of gene
Measurement: transcription factor DNA-binding by ChIP-seq

Genes (10593):
HTR5A, UPK3B, TMEM105, POGK, TEX2, LYPLAL1, MAL2, SMA4, ETFDH, FNDC11, LOC730668, SGO1, ZNF460, CYCS, DGAT2, MAPK8IP3, MANBA, ENKUR, PTPN18, C19orf33, DTYMK, RFT1, CTBP1, SLC25A33, NENF,
RPP25L, RABL2A, LOC613038, BABAM1, DNAJC9, TMEM88, RPS7, MYBL1, IFT80, PANK4, MIR4642, SRPK2, LYRM2, ARHGEF11, MIR3918, SLC7A6, MRPL13, PIK3R2, CEBPE, PPARG, TEAD3, PIP5KL1, FAM86HP, DCDC2B, ZNF57,
AFF1, TMEM97, TBC1D8, ASCC3, ANKRD63, CYP3A5, EIF4H, SPIRE1, NLRP6, RAB3IP, WDR6, GALNT8, ALAD, AIF1L, COMT, TRIM22, GLS, UBR3, ABHD12, MATK, CHD3, DNMT1, PPP1R7, SNORD24, GABRR3,
LMNB1, ACHE, TOPORS, MAP3K7, TBL1XR1, TMUB2, CELSR3, PARP12, LYPD1, CLDN9, ISCU, IRS1, TXLNG, PRXL2B, TAX1BP3, SAMTOR, OAZ3, EPHA2, AP1G2, IFITM2, MED25, SLC35E2A, AGO4, CNOT8, PUS7,
SAMD4B, S1PR2, HAGH, BRD8, PI4K2A, MIR4515, TPM4, LOC100506844, POLI, METTL14, SRP72, HNRNPLL, STAG3L2, ZCCHC9, SLC25A53, PAQR4, SF3B1, IQGAP2, CSTF2T, RRP1B, ABHD8, INTS1, MANBAL, GMEB2, ZNF695,
PCGF3, WNK4, FYN, STXBP5, PLPPR2, LOC100130987, MIR19A, CARD6, KLF16, ZMYM1, ZCCHC8, ATP5PF, LOC284837, SLC5A6, RAB37, FNBP1, HYLS1, FGF3, GGCT, ALG12, ACADVL, DRAP1, ZKSCAN2, SEC24D, SRSF1,
ITPRID2, ZNF585A, EIF1B, USP43, SOCS7, C9orf85, FLII, COA8, NAPEPLD, SSR1, PYGB, HNRNPH3, SSX2IP, KCNJ5, MAEA, PRELID3B, SEMA4G, TXNDC15, BEND6, IZUMO4, ZNF655, ICMT, SMPD1, SENP5, CEP131,
MROH9, RPL11, MEP1A, OST4, VHL, HSDL1, NUAK2, HPS6, DIPK1B, KLF10, GTF2A1, MTUS1, ST8SIA1, DMBT1, RGS19, IGF2BP1, GATB, RNF111, CARD8-AS1, BAP1, PRMT2IP, TMEM234, VMA12, SNORA37, IRF9,
FBXW8, PARD3B, LINC00862, C14orf132, ACTR1B, NSRP1, RBBP8, KIFAP3, USF2, ERO1B, EHF, HSPA12B, METTL16, ID1, SINHCAF, SIK2, DPH2, MPRIP, ACAD9, CCSER2, MEAK7, CHUK, CEP68, CD59, RXFP4,
RBM48, RAB6A, ZNF512, C11orf71, ABTB2, DICER1-AS1, CKMT1B, SEPTIN7P2, CEPT1, HYPK, HRC, SNORD45B, PRKAR1B, LOC100270746, NR1H3, EME2, ARPC2, MRGPRE, CDC34, CLYBL, TRIM41, SIRT1, CUL9, NAA50, FGD4,
TNKS2, STX12, VEGFA, DRC9, RCOR3, ATP5MGL, PPOX, MIF4GD, TAF10, SFXN5, SERPINA7, RPLP1, ZNF248, COX6C, GAK, HMG20A, LLPH, SEMA3E, BTRC, MASP2, TMEM268, ZNRF2P1, RPL27A, MTBP, FKBP3,
PDS5A, EZR, BDH1, ARRDC1-AS1, TUBGCP4, MIR22HG, TNIP2, ABCB8, HES2, GK5, TUBG1, SMCO4, MST1, RAB17, ARL2-SNX15, MXRA5, HSPA4, MED16, DENND5A, RPIA, NCAPD3, CENPS, ARL14EP, FSD1L, RUMY1,
IFNGR1, TRIM34, C19orf73, DHX34, RNF32-DT, FBXL18, MXRA8, INTS15, LINC00467, LRRC8D, HCST, PXT1, SKA1, CAPN1, SNORD68, RFWD3, ZEB2, PRPS1, ABCA3, SLC33A1, COQ7, AHCTF1, SEC24B-AS1, PMS2P4, KPNB1,
MPST, COP1, SKA2, STPG1, WDR73, RNF166, CHST2, TIGAR, ZNF503-AS2, ATP5PD, ASH2L, CLEC4M, CAGE1, ADPRS, RIN1, THSD1P1, NCOA4, BLOC1S5, MAPKAPK2, TTC14, SV2A, AK2, ZSCAN12, RALGDS, APLP1,
UBE2B, RPS5, SNORD74, KCNH2, EIF2AK2, CLP1, MED1, PGRMC2, SCAF8, YWHAH-AS1, BLOC1S5-TXNDC5, ACTL6A, TM2D1, DBP, RCC1, RPL38, FSIP1, MAD2L1, LOC283335, CPLANE2, MIR4647, HMGCL, FDPS, ETHE1, HABP2,
PANX1, SLC27A4, FUZ, POC5, NEK2, DHPS, SCARNA6, YKT6, TMEM123, ATP5PO, FBXL5, MBD5, STK17A, MRPL20, MIR4692, LOC100132111, NUDT21, RLN3, LOC100505549, DARS1, TRDMT1, MICALL2, MINK1, LOC643923, FAM114A2,
AMN1, UAP1, EMC8, ACTL10, SLC27A3, MIR663B, IFT38, MCF2L, H2AC19, CDC40, FAAP24, UBR2, HCFC1R1, POLD4, PAOX, FIS1, VPS25, DENR, TRAPPC2, STARD5, MIR181C, ZNF277, FPGT-TNNI3K, GABARAPL1, RHOQ,
LOC441242, PTBP1, KIF22, PAFAH1B3, SDSL, PRICKLE3, NUBP1, MIR3189, AASDHPPT, EHD2, TFEB, ZNG1B, HNRNPAB, ZNF572, DIMT1, CYB561, NDUFC2, RBM25, MIGA2, AAK1, CLCN7, RAB33A, MVB12A, GANC, REL,
DNLZ, PITPNM1, CCT6A2P, C18orf32, LMNTD2, SSBP4, PCBP1-AS1, IL15RA, TRPC3, NUP37, GGCX, SERPINB1, TMEM68, TIMM29, DNAJC7, RWDD1, MIR483, PPP1CB, OSTF1, MIR3661, PITHD1, SF3B6, LAMA5, STMP1, SZT2,
NKAPP1, RTCA, MYL12B, IRAK2, B4GALT7, EPAS1, MAP3K6, G6PC3, TKT, MLPH, PRDM10-DT, H2BC8, KHDRBS1, MIR3150B, ATP6V0E2, TNNI3, ZBTB42, SULT1A4, ZFAND5, JUNB, RPS27A, GTF3C5, BBOF1, DUS4L, SIM2,
AGBL3, DLX1, TAB3, SNRNP40, CEP95, PSRC1, UBE2G2, SEPT5-GP1BB, NPC1L1, CATSPERD, TMEM39A, CPA3, DCAF13, GEMIN8, GSTM4, GPATCH4, MIR205, SAR1A, GK, TRIM33, PPP6R1, LRATD2, SP5, LEPROT, IFRD2,
ATF7IP2, ULK3, GCGR, CAST, EEF1AKMT3, C2orf68, BLOC1S4, RYR1, PTPRE, YTHDF2, SNORD124, APBB3, CRAT, KLF7, CACNB1, GTF3C6, TPMT, SF3B4, ZNF787, SNAR-G2, FAM53C, NRAS, SNHG7, TLNRD1, LOC644172,
NFIC, DYNLT2, LRRC24, SNORD32A, RPL13A, PRPF31, DHRS3, RNF40, ARHGAP21, MRPS25, SLC25A1, POC1A, PRDX4, LOC220729, ZNF84, FLJ13224, PRMT3, OPA1, NT5C2, SNIP1, RAB35, PLAC8, SAMD1, RABGEF1, SACM1L,
IKZF4, C11orf24, MIR3148, IFITM3, SRP19, ADGRE5, RSU1, ECI2, INO80B-WBP1, AP3S2, PCBD1, PIGV, CDHR2, SPRED2, FBXL16, APOOL, H4C4, NPEPPS, TECR, RNF31, CCDC8, ABCA11P, POLDIP2, TIMM9, LOC148696,
HERC4, EDC3, TNIK, PTPRCAP, ASB16-AS1, OLMALINC, PDCD6IP, TMEM80, CRYZL1, SNX29, NAT9, ANAPC7, MRPL21, PDLIM5, ZBTB7B, LENG8, ENTPD3-AS1, LOC253573, PDE7A, ERLIN1, BNIP1, GDF11, SRF, NR4A3, AIM2,
CIB3, TYK2, ZC3HAV1, RPS6KC1, AHSP, PRCP, SRPK1, TRIOBP, TNFRSF10A, VSTM4, LOC646626, SVIP, TMEM184A, DIPK2A, IFI35, HNRNPA0, COL6A4P1, ELP2, VEZT, ACAD10, GGA2, MYL6B, RBM28, SDC4, FASTK,
FREY1, ODAD3, REPIN1, DMWD, MCUB, PRMT1, BCAS2, BAG2, MRPL47, OGFR, RETSAT, GAPVD1, RAB3D, TRMT112, MED12L, INHA, HSPD1, RPSA2, CAMKK1, WWC2-AS2, CKAP5, GALNT12, IL18RAP, TOP1, VKORC1,
MAFG, TCFL5, SQSTM1, BTF3L4, AP3S1, NAA10, KRT79, ISCA1, CTR9, FBL, GATAD1, ZNF592, GPRC5C, VILL, LIPC, MIR548H2, IQCC, MIR3134, MIR1234, SNORD51, PSMD5, JUP, SANBR, SMC1A, SMIM7,
F11R, PLPBP, CRBN, SPOUT1, SYN1, IQSEC2, LOC100128361, PYM1, OSBPL9, ZNF644, GORASP2, KLC1, ARHGEF19, CHLSN, AIDA, MAFK, BIRC5, LY6E-DT, GALT, GPATCH8, DGCR6, ZSWIM8, BTN2A1, RAP2C, CISD3,
CD37, TMEM131L, NELFA, PPWD1, CAPNS1, THAP10, SYT8, SP8, MBTPS1, RLF, ZC3H12A, ATP10D, KRT3, HEXA-AS1, LOC100506746, ARL2BP, HNRNPR, CLDN4, BPIFB2, ZNF468, H4C1, ARB2A, LCP2, PBK, MICU1,
TAF6, S100A1, DOK1, MIR451A, LMNA, PERP, ERVFRD-1, WWC1, PLAG1, DBNDD1, ERICH1, SNORA9, SNAR-C1, VRK2, ZNF26, CGN, FYRD1, NANP, ATXN1, CDK2AP2, MIR215, TOM1L2, RPL34, NPHP1, NPTXR,
MRPS7, NCOA2, MUM1, PNPLA7, SPATA33, ZSWIM4, PRKAG2, GTF2H2B, PEX2, RAD54L2, SDHC, ZNF816-ZNF321P, ZNF302, XIAP, MIR2861, PEBP1, GLRX2, RFC2, ATF1, IRAG1-AS1, LOC100289511, METTL4, MBNL1, STX18, NDUFA13,
MEA1, NT5E, MORN1, BCL6, PMS2P1, POP1, ATP6V0A1, PPP6R3, UBE3D, NGB, PPP1R13L, TSSK3, LOC284865, HAUS3, PDCD7, POMT2, LCN15, DCTN2, CCT6A, NR2F2, BCL3, ULK4, PLCB3, EGR1, BIRC6,
ZNF354B, SEC14L1, AFG3L1P, SEPTIN8, ASPH, CLCN5, MRPL18, SYAP1, SYNGR4, HEXIM1, DUSP7, MAMSTR, OXCT1, ZCCHC2, GEMIN8P4, LOC100507250, CDK5RAP2, MIR4645, DHX38, RARG, PRRX2, CLCA1, PRPF18, THOP1, SP4,
PCNA, SYF2, KLHL12, HSD17B4, PI4KB, SMCO1, AMDHD2, HIGD2B, JAGN1, CYP51A1, AP2B1, HSF1, RPS19, CLN3, TMEM259, DAB2, NAA40, FARSA, TGFB2, CDR2L, BCL7A, GPR63, ALPP, NHSL3, DESI1,
TMEM222, VEGFD, ANKRD20A3P, MAPKBP1, KCNAB2, TM6SF1, EMC10, SLC35E3, LUC7L2, USP8, DOLK, C1RL-AS1, CMTM7, FAM241A, SPHK1, SPINDOC, ACVRL1, XPO7, GPC3, PITRM1, CADPS, DRC3, RMND5B, HMGXB3, SYS1,
SLC5A11, ASAH2, DDIT3, EEIG2, WDFY2, SUCLG2, RAB25, ANO10, TOMM70, MIEN1, LAPTM4A, MIR4658, MATCAP2, ARMC5, TTLL13, TRIP10, GSC2, H2AC8, PPP1R26, WDR74, CEP15, ZC2HC1C, SNX27, APIP, LOC283299,
SLC31A2, ABCC4, SNORD46, ZFYVE27, VIRMA, LOC100287944, FGFBP2, CENPA, C2CD4D, SPINT1, USP22, APLF, RHD, MIR4519, RMDN1, RAD17, GYPB, MIR648, PUS10, TLE3, SNORD76, NDUFS3, GPBP1L1, CCDC57, NTSR2,
PCNP, HNRNPU, TDRD9, SDHAF4, AGRN, TTC21A, ELOVL6, BZW1, DGCR2, C22orf46P, SDHA, SLC17A5, DIAPH1, SNX16, ZNF281, MIR135B, CTSL, COMMD3, EED, ACOX2, ATP6V0B, PAPOLA, MIR335, ZNF133, MED23,
PIDD1, SLC25A34, ITSN2, PHOSPHO2, ZNF681, RIPK2, APOBEC3B, NDUFA7, SAMD14, CSRP1, TOB2P1, DAZAP2, CHST11, PEAR1, TLCD4, STAR, HNRNPD, TRAF5, CITED4, SLC26A2, IHH, RGS5, CCDC69, PGPEP1, AZIN1,
MAPK1IP1L, MYO9B, MPI, AFG3L2, ODF2L, SNORD36A, TM9SF3, H2BC15, SZRD1, MAP3K3, EIF4EBP3, IQGAP1, SYT7, NOL7, SNORA26, NME6, PALMD, PTPA, SART1, SERPINA11, NLRP1, MIR33B, HDAC7, TMEM250, GMPR,
PNKP, NANS, NCKAP1, CYC1, MLYCD, LOC100507373, NOB1, EIF3G, PKM, MIR4690, MAP3K9, CDC7, LOC100130417, MIR3202-1, TMEM165, EPG5, YTHDF1, ACVR1, TTC33, CALCOCO2, KRT80, ANAPC2, TWNK, ZNF473, XBP1,
GLUL, TXN, PAPSS2, CLINT1, NCSTN, ADRA1B, CFAP46, WT1, ZNF518A, CDHR1, DNAJC30, C10orf95, OCLN, SENP3-EIF4A1, TM7SF3, AAAS, C11orf68, ARL3, SULT2B1, MMACHC, IRF2BPL, GOLM2, EOLA2, NHLRC2, NOG,
DNAH3, NCOA6, NKIRAS2, NLRX1, CCDC12, PHF23, SENP2, EPHA1, AMFR, RPRD2, MTSS1, SUPT3H, TRIM11, ZNF799, SNORD54, TRIAP1, LOC100133315, SLC4A2, KRABD3, NDUFAF3, VTN, FBXO8, TTC13, POLR2E, MIR3622B,
CRTAP, FBXW9, DLD, TRAPPC5, HIP1, SYP, SLBP, VPS28, SNORA52, ORMDL3, POLL, MRI1, EIF2B4, ISCA2, ARF3, PSMA5, MIR3124, ACBD6, MIR554, FAM225B, AKIP1, EMC2, VDAC2, HAUS2, SERPINH1,
N4BP2L1, EMC4, IGF2R, GGA1, LOC100132735, GRK2, HAT1, DOCK4, TBX6, USP49, SIAH2, MIR1260B, ZNF593, WWP1, SNHG5, SAMM50, SPCS3, RTL8C, KANK2, CDCA7, VMA22, BBS4, CRNDE, FLT3LG, RPL26L1,
S100A2, MS4A7, ABCA17P, TRIM67, SLC25A18, CD55, AHCYL1, ABCB6, SIPA1, DHX15, MMAA, GUSB, BAZ2A, ABHD17B, CENPW, KIF3C, YJU2B, PRSS27, PIGY, HMOX1, H2BC20P, DDB1, LOC100132741, RHEB, TBCA,
SLC67A1-AS, FAM201A, CEP170B, LAMB2, AGMAT, ZNF300, WIPI1, CASP9, NPAS4, UGDH, KCNN4, NUBPL, PCMT1, UQCR11, SPINT2, BRIP1, ATF7, TMEM43, PAM16, CFAP69, SNORD104, ERLN, IMPDH2, NR2F6, ZNF800,
RPSA, MINDY2, CUL7, RACK1, LAMB1, NDUFA12, GSTO1, SSTR2, LOC100505795, LOC285074, UQCR10, IGSF23, NT5DC1, LY6E, SNORD50B, CCDC88B, ZNF778, CCDC15, ROMO1, GSE1, NHEJ1, GBA1, SCARF2, SNORD60, MARCHF6,
CRLF3, APOBEC3C, PCBP1, ZNF595, TP53BP2, DDX55, OSTC, PPP1CC, SNORD100, LIN7A, GAN, CCDC17, PDCD10, CACNG4, NYAP1, MEF2B, CRIP2, TSPYL6, PRECSIT, SNAR-A6, MICOS10, PMVK, PRRG2, KLK8, PCTP,
APOA5, SLC35G6, COX5A, FGFR3, RB1CC1, DOC2GP, KPNA6, ATP5F1E, RRP15, DCPS, SPMIP8, KPNA5, CHFR, NOC4L, FBRSL1, LINS1, MAP3K8, PLEKHF2, SLC34A3, ZNF227, EMC1, ATP6AP2, MIGA1, ATP13A1, DAAM1,
FSCN2, HDAC11, KIAA0513, AQP8, DHRS1, H3-3A, OTUD4, FER1L4, PSMD13, LIN9, ATXN7L3B, RAD52, MRPL35, PAH, DICER1, ISL2, PDZD2, SGSM2, VPS37C, MEF2A, DMTF1, TMEM161B, CDC42EP2, TFCP2, ERCC1,
TRIP4, DBF4, MCFD2, NKTR, CFAP74, GPR107, STAU2, CRIP1, VPS35, ZNF653, PPP1R27, ARHGAP27, ANAPC13, RIMS3, TMEM164, GADD45A, SLC9D1, LENEP, ZNF627, NFYB, CILP, PKMYT1, ZNF397, PFDN2, NOC2L,
RBKS, DOK7, NTRK1, MRPL22, RNPEP, OAZ1, ALDH1A2, RGCC, RMP64, MRPL54, CKMT1A, CENPQ, FANCB, KATNBL1, MGAT4A, PAQR8, ZNF69, CD7, ATXN7L3, OR4F29, COPS6, ZBTB48, RELT, VMO1, RBM39,
KBTBD2, TEN1-CDK3, RPL37A, SYNGAP1, NUDT1, PRDX5, STRIP2, B4GALT4, TUBGCP3, TSGA10, LOC100133050, ORC2, CALCOCO1, CCDC126, VPS4B, ACYP1, PP14571, TAOK1, LMNB2, LOC731424, LONRF3, QKI, PDZD7, ATP6V1C1, INPP1,
OSMR, DNAAF6, TOX4, HECTD3, ZNF512B, DDX28, CPEB2, PDZD8, PLS1, NECTIN2, DDX20, PRPF4, MIR4750, ATP6V1E1, MTMR14, RRP1, PIP5K1C, FAM216A, MSL2, DTX2, PARK7, TINF2, MPDU1, LIN7B, KCNS3,
PPM1B, MRM1, RPS12, ABCG2, CHML, NR2C1, GCC1, MIR148A, TRIL, TRIM45, WNT9A, CXADR, NBR1, MRPS14, LINC00189, SEC22C, TNS1, JKAMP, ERP29, TMPRSS11E, CLDN2, SEPTIN12, PLXNB3, PACSIN3, CCDC71,
SIRT6, GADD45B, ALDH3A2, SGO2, CRCP, PADI3, WWOX, SNORD114-1, STXBP2, CDK2AP1, UBE4A, ABCA7, RBBP6, ZG16B, HMGCR, KIAA1328, PRR35, PTBP2, NECAB3, RGS16, HCG18, WAPL, MIR4766, DRAM1, H3C1,
ZNF622, COX16, POLA1, ATP8A2, RHEBL1, FAM89B, PAN2, BTAF1, MIR4672, GOPC, DDX39B, ZNF436-AS1, CLK1, C20orf144, DGAT1, PLS3, FCRLB, ZDHHC24, FLCN, CPLX2, INPP5K, ZMAT2, CIB2, NDUFA3, ACP4,
NOP58, FAM124B, PILRB, APOD, HPRT1, STIL, SLFNL1, P2RX6, DIDO1, RAD54B, NUDT19, TIMM21, WWC2, DCAF8, FOXA3, TACC3, ZC3H14, ARFIP2, ST3GAL3, MIR4269, SNORD34, TMEM200B, BACE2, RAD9A, LSM10,
UPF2, SMIM13, PDP2, ALG2, HNRNPL, PAXBP1-AS1, AGPAT1, RBM38, CIZ1, CSE1L, UBA6, ZNF561, HIC2, AP4M1, GNRHR2, LRRC45, ATOX1, KCTD2, USP14, ZNF114, SLC35A5, EDEM2, MMP11, ITGB1BP1, GCOM1,
KLF15, CLSTN3, BUD13, SIGLECL1, PABPC4, ZNF584, PKN1, SNORA64, NUP88, UFC1, TRAF4, TMEM60, R3HDM1, BBIP1, PJA2, SCRN2, CHCHD3, CCDC163, LOC641746, RPS2, TCTN1, MZF1, ARHGEF39, POLR2B, PQBP1,
ATAD3A, MTG2, ZNF641, ARID1B, METTL18, MIR211, CETN4P, RAB5IF, DAP, LOC100131691, GRPEL2, AARS1, ARMC8, MARVELD3, UBE2D2, LOC100506368, TMEM37, MIR26B, IL4I1, MOB4, SMC2, C6orf52, BPNT1, MIR4781, VPS13B,
LOC286367, MNMIP1, SLC25A23, CKAP2, VPS26B, NFKB1, SLC61A1, BCL2L1, GTF3C2, EIF2S1, TRIM29, FLJ44511, SCAND2P, AKR1C1, MRPL53, DEFB122, TEDC1, MIB2, YBX2, ZNF815P, ZNF83, PARD6A, DAP3, FEM1B, REV1,
CIMIP6, RUMY4, SNX13, DEFB108B, C18ORF21, DDX11L2, ZNF100, SLC1A5, CA12, TMEM219, ZNF8, NIF3L1, INTS10, MED10, MACROH2A1, ZCCHC7, ARAF, PSMD1, SELENOW, EEF2K, PCID2, MIR378D2, INSRR, RPL36A-HNRNPH2, ERCC6,
LAMTOR1, NOL10, ARL4A, TMEM198B, PET100, SYPL1, MTFR2, TCEA2, COL8A2, TBC1D14, FBXL8, BCRP2, SLC35G3, P3H3, LOC100630918, ADAMTS12, ST3GAL5, DKKL1, WEE1, LOC727710, HMGN2, GPR157, SYT5, SCFD1, MIR3143,
PIAS3, TTI1, ADAMTS4, INTS12, ALYREF, KCNK15, EME1, ECD, RHBDD3, DBNL, NDE1, ZNF175, MRPL14, NOL9, GRB7, THYN1, ATG3, PRKD2, BTK, WWTR1-AS1, SHLD2, ERN2, ECPAS, RPS10P7, RBM27,
CYRIB, SLC46A2, NET1, PPM1G, F2, MIR570, ZNF670, PAICS, C10orf71, ARAP2, MIR3190, MRPS11, HOXB2, TCIRG1, ING2, PA2G4P4, HACD1, LARP1B, DPP9, SLC51B, H1-4, CPS1, NOTCH1, HIP1R, ZNF710,
MCRIP2, UGT1A6, WNT1, ARMH1, GTF2E1, PNPLA3, UBE2F-SCLY, MIR602, RPL32, THAP4, SSH3, ZNF510, ZAP70, CTSZ, RAB15, GFRA3, GARIN5A, U2AF2, IRF2BP1, LDAF1, DNAJC17, ADHFE1, NXT2, CD160, PIGU,
HIBCH, RAD51D, BRAP, TPRG1L, TTPAL, RPL23, MLXIP, PCBP2, ERLIN2, ISY1-RAB43, PDHX, RPS19BP1, PTH1R, CBX5, SNAI3, INCA1, POC1B, KIFC3, FLJ37035, ODR4, MAP4K2, LOC100129518, GSDMD, UMPS, CAPN10,
RAB28, HDAC10, HAUS8, HHIPL1, SLC38A6, RNF32, PRR14, IGF1, NPC2, IL1R1, ANKRD13C-DT, CEBPA, RPL35A, LOC100132356, SAP30, CA1, MIR148B, MN1, HAGHL, IL13RA1, ZDHHC8, ALG10, ECEL1P2, ARPP19, LOC100507462,
EPS15, SAE1, TEF, KIF11, TMEM38A, HDLBP, PLAGL1, HPS4, C18orf54, ERMARD, CDK11B, HYI, KRT18, PGAM5, ZSCAN22, TRPM4, AIMP2, RMI1, SIKE1, LINGO1, TBC1D16, ESR1, MSMO1, FEM1C, PGP,
PCCA, IFITM10, KREMEN2, ITPKA, MTDH, PMS2P5, NUP42, UBE2H, TIGD6, POLR2I, PML, TSPAN32, MIR365A, TSLIG1, VMP1, EPRS1, GPR87, CFAP77, PTBP3, CCDC51, ZDHHC23, ABL1, ANP32B, PLAGL2, BMP2K,
APOBEC3F, GTSE1, CCDC107, CD99L2, ZSCAN30, PLOD2, CDK5RAP3, HEPH, FUS, KLHL41, NRIP1, CYB5D1, GNL3, INSM1, LYZL6, ALKBH4, N4BP2L2, MXD3, SMG5, MYO6, MRM2, S100A12, TMEM143, IMPA2, EXOC4,
MIR3622A, SCRT1, LINC01011, ZFPM2, NDUFA11, CEP55, SNX7, MAP4K5, LOXL1, PRNP, ERVK13-1, TMF1, AP5S1, MRPL33, FN3K, PLEKHM2, MAT1A, CMC1, ST7-OT4, AFAP1, RGL1, MYCBP2, AGTPBP1, AFG2A, RNF19A,
ZNF219, ST7, DEAF1, FAM167B, PCYT2, CST5, LY6S-AS1, LDHAL6A, MTRNR2L8, VPS26C, IER5, ADGRL1, PAEP, MRS2, TRMT1, APOO, DHX29, GYG2, FBXW5, DHFR2, RMDN3, UBXN7, CC2D1A, SLC39A4, CIMAP1B,
HOMER2, MACROD1, DCUN1D4, TSSC4, PDCD1, MIA2, CLPX, AGAP3, TIMM22, CETN2, MAGEB2, MIR3191, MRPS33, SOCS1, TSC2, CSF1, CDC37, ADAMTS18, IMMP2L, CDC25B, ZNF564, MRPL40, DARS2, MTA2, SPAG9,
PUM3, PRTG, TICRR, CCDC150, PTRH2, PLSCR1, FAM76A, C17orf58, CKLF-CMTM1, PRPF40A, SARS1, CCDC32, UTP18, FAM215A, TLCD4-RWDD3, PPM1F, ZNF263, CLDN24, LCMT2, NAPA, TMEM245, EXOC5, TMEM221, MIR4784, FRG1BP,
PDZD11, SLC15A4, CGB2, SNORD19, C1orf74, MRPS2, RPL6, LTN1, MSLNL, UXS1, SLC25A24, YPEL4, DHX37, SLC5A5, ZNF341, NIPSNAP3B, ATP6V1D, ORAI3, ZWILCH, MTFP1, TOE1, CNRIP1, BMS1P1, LOC100506207, SRGN,
SPHK2, NADK2, VPS33B, ORC5, ICAM4, PSMG4, LAS1L, TMEM132A, SNORA24, CLPTM1, POLD1, GRIPAP1, BOK, KLK13, C9orf163, DHCR7, RWDD2A, GAS2L3, PPAN, DEPTOR, SLC25A22, MAP4, TMEM243, TOP6BL, H4C8,
TADA2B, ATP5PB, DONSON, ZPR1, TICAM2, AQR, MLST8, USP2, GCLC, DYSF, BCL2A1, NSMF, PACRGL, ERCC6L2-AS1, FANCA, SULT2A1, ZNF34, COBL, BLTP3A, MTHFD1L, APOM, EIF4EBP1, PHF10, PPP1R12A, TP53I13,
TSEN34, CIAO3, CCSAP, DUSP10, ART1, CTXN1, MRPL27, TOM1, CD79A, HACL1, SLC10A7, EPHB4, CERS1, BFSP1, TANGO2, SSBP1, FAM225A, DNMT3B, REST, FAM234B, TPTEP1, UCKL1, SMIM24, ADI1, POP7,
IDS, MIR4740, RPS29, LYRM7, LTBP3, GLO1, KANSL1L, PDE6G, FASTKD3, MIR3616, TMPRSS4, FIGN, LETM2, COASY, RIC8B, TNK2, PPP2R5A, INAFM1, WDR81, RIF1, RAD51, B3GNT8, PSMA4, SHKBP1, MBLAC1,
OSBPL8, CBX6, TJP2, C1orf53, MTMR10, CDK9, MRPS30, LOC286359, MAB21L4, TXNL4B, PCNX4, SPDYC, IFT43, TRIM24, PTPN11, DAG1, JUND, KBTBD8, DEGS1, E2F4, CDK12, MAP2K3, C2orf76, VPS45, PLK1,
S100A10, KLHL17, NCOA5, TMEM242, ARPC5L, CDC27, RHOT2, RAN, GUSBP3, PKNOX1, HRG, RPS6KA4, CALU, S100P, TBC1D32, C16orf86, ACD, MIR4485, RCC1L, FANCD2, CEP164, KIF16B, C5orf22, ZNF629, ANKHD1,
GTF2IP1, PHF7, FRMD6-AS1, PLK2, DNER, MAP3K20, PSMD14, KCNC4, SLC4A1, FAM222A, SMIM20, SEC22A, TSEN2, NAF1, DMAC1, MAPKAPK3, SFPQ, KLHL23, MED29, TARDBP, ANKRD16, LIPT1, GALNT6, UBXN4, IGBP1,
MIR3131, RIT1, MBOAT7, EML3, SREBF1, FBXO46, APOC1P1, CDC42EP3, C3orf38, GAPDH, CORO7, NELFCD, LOC642361, EDN2, GCSAML, PRPF38A, ACTG1, TMBIM1, ERLEC1, ARID4B, ERCC5, RAB27A, QTRT1, CISH, ZFAND2B,
TRPV2, NEK9, B4GALT1, ZNF862, ATP2B4, NIFK, KAT5, LOC100506083, LOC148413, DRAXIN, GINS3, LINC00324, CIBAR1, ZDHHC12, SHISA9, DCTPP1, ZNF485, ERBB2, PRSS16, TRABD, CERCAM, BLVRA, CUEDC1, SUMO3, ZNF441,
RNF8, PMS2P3, CPEB4, TM9SF4, FBP1, NXF1, GABPA, SMPD4, SLEAR, RBM42, PKHD1L1, DUSP14, ORC1, TRIM6, NUP133, RHOT1, EMP2, SLC39A1, RPTOR, GALK2, ATG10, TERF2, LCMT1, GLIS2, WDR31,
C4BPB, APOBEC3H, SDCBP2, ZNF678, OR5AU1, PRSS33, AK8, OR52A1, BBS12, PARP1, SNAP47, SARNP, HEXB, PRDX2, RPL15, PRR12, HAX1, URGCP, KPNA4, H1-2, RPL30, MAU2, HIC1, TMEM167A, SAMD15,
TYSND1, EIF4ENIF1, MAD2L1BP, CLIP4, HLTF, CRABP2, MIR7-3, DIP2A, CCNT2, MIR17HG, SFT2D2, SURF2, HPF1, SLMAP, NIBAN1, PPP1R8, IQCN, ZNF35, RNF185, HNRNPUL2, DMC1, EXOC8, LINC00574, LGALS8, SGMS1,
RIOK2, SREBF2, LRRC46, SMIM19, PKD2L2, SNAR-F, ARRDC3, PEAK3, SLC22A31, GUK1, SNAR-B1, PLD1, PKP2, OTUD6B, DPH7, ADGRD1, NIPSNAP2, FLVCR1-DT, ARL6IP5, MIR4530, GYPE, PBLD, MLF1, RNF44, FPGS,
JADE1, LPGAT1, SNHG28, PPP2R5B, OR6C3, ZNF562, EDARADD, CNIH4, TP53I3, PRRT2, SH2D3A, TMEM120B, ZNF443, TFB2M, SIGLEC5, NIT1, FTL, SNHG32, TPP1, CD3G, HSPB8, TENT5B, MDH1B, PYCARD, ANKRD13B,
TLE6, TRUB2, HELLS, PUM2, PPP1R14A, CELF1, PEMT, CLCNKB, GALM, PRCC, ANKRD36B, MYLK3, UPRT, CKB, RNF4, SMC3, PEX1, SAXO2, HNRNPK, CTSV, BCDIN3D, PPP4R3A, NXNL2, SLC7A1, KIF21B,
PTER, SBDSP1, DNM2, PROM2, CRYBG2, PNN, FZD3, CCDC82, XPC, SDF4, MUC20, HACL2, PNISR, FARS2, LGI4, NCLN, DRC4, XKR7, MIR4675, ZNF391, EYA3, RAF1, SNAR-A2, CISD1, PEX6,
OTULIN, SMPDL3A, CTNND1, TMEM160, POLR3G, GRHL2, ZNF786, STX4, MAN2C1, SEC11A, TRAFD1, SUMF1, SHOX2, ASB13, ZDHHC3, DPP7, MIR615, CHRNB4, DSC2, C17orf75, CNOT12, NOC3L, EHBP1L1, MIR150, PGCKA1,
BRAT1, FOSB, PABIR3, CNOT7, IQCH, FANCM, ABCB7, DNMBP, MIR4756, SPPL3, KLC4, SNORA70, PTCD3, SH3BGRL3, SLC40A1, ZNF292, LOC643770, APBB2, SLC25A40, RABEPK, NMNAT3, LRRC26, B9D2, RFXANK, PPRC1,
PLEKHG2, RAB7A, MAST1, LOC100507557, TRIM21, FNDC3B, TSPYL5, RARS2, MTA1, SEMA4F, THUMPD3, OLA1, OTUD3, MOSPD2, DFFA, ANP32E, IPO4, ERP44, MRGPRX3, EPB41L1, KIAA1143, TRIM25, TLCD2, SNORA11B, COX7A2,
YWHAQ, ZC3H7A, SLC2A11, SLC71A1, LMLN, C16orf96, ZNF614, TUBGCP6, RAC3, ARPC1B, LINC00309, RAB26, BRI3, STARD4, GGT7, MTMR1, MAF1, H4C15, TEX22, PIGG, C22orf39, PPP1R3B, TCEANC2, SMG7, MCC,
SGIP1, SLC17A1, RIDA, GABPB1, ORC4, SPDEF, MIR4633, LPIN2, CAB39, TMEM191C, DET1, EEF1A1, RPA2, CCDC116, BPIFA4P, DR1, KLHDC8B, GATA6, CCZ1B, PTMA, KDM6B, FBXO22, RECQL5, KCNK1, UCHL5,
RBM33, IFT25, FLJ42351, VPS26A, MIR4479, TTC17, LTV1, ADSL, SLC7A5P1, NFKBIA, BAG3, MBOAT2, ZBTB5, MS4A15, THNSL1, SFSWAP, LZTFL1, ZIC2, MRPL32, SUSD1, MAP3K14, LRCH4, NDUFV1, SLC2A10, HBA2,
UCP2, ETFB, WDR33, RPS3A, AQP3, STBD1, CRADD, LOC100507443, CHORDC1, SDF2L1, AQP6, TUBE1, TEX14, RALBP1, YTHDF3, LMBR1L, SNORD12C, RSPH14, ALDH3A1, STARD10, MRPS10, ZNF124, CD109, TM7SF2, OSGEP,
MIR4795, NAP1L1, SAP30BP, GHRL, MRPL51, FLVCR2, ZBED8L, MAPRE1, LINC01465, SH3PXD2A, NRARP, TYW5, GGTLC2, BDP1, LRRC56, ZCCHC10, FOXA1, KHK, TBX1, ART5, MIR3688-1, RPGR, HSPA8, ALLC, C16orf46,
PIGO, MSH4, RCL1, GMIP, FBXO7, CYB5R5, SRP9, CD274, NUP62CL, EAF2, PPIH, FKBP15, IGDCC3, DDX6, XRCC5, ZNF12, CSTPP1, ELP3, ZNF600, PTPRH, YTHDC2, JDP2, ARHGEF2, LARP7, COQ10A,
SNHG4, DTD1, ESYT2, ZNF354C, LOC100505666, SDCCAG8, SLC25A28, CCDC22, MCCC2, GLUD1, RHOC, ATP5MC3, TMPPE, EIF2B5, LOC100507346, TOP2B, SEC61A2, MANEA, SNORD83B, NPHP4, TIPE1, UBXN11, ARHGDIA, RPS6KB2, MCRIP1,
ZNF320, FADS1, UBAC2-AS1, PLIN3, MFSD12, EIF4E, PLEKHM1P1, GTF2E2, MIR19B1, SLC39A6, COQ4, TSR1, KIF14, TSPAN9, CDCA4, RSPH3, TM9SF2, COPB2, TAMM41, ICA1L, MIR21, SLC38A1, MTRNR2L2, TFE3, VAMP4
